Jmjd1c (jumonji domain containing 1C)
Mus musculus, TransmiR v3, ChIP-seq

Level 1: binding at a predicted promoter (1):
mmu-mir-101c
